Organism: Homo sapiens
Source: miEAA, NPInter mature

microRNAs (40):
hsa-miR-1297, hsa-miR-10b-3p, hsa-miR-450a-5p, hsa-miR-373-3p, hsa-miR-3074-3p, hsa-miR-1271-3p, hsa-miR-3143, hsa-miR-487a-3p, hsa-miR-1323, hsa-miR-302b-3p, hsa-miR-193b-3p, hsa-miR-3119, hsa-miR-96-5p, hsa-miR-630, hsa-miR-664a-3p, hsa-miR-383-5p, hsa-miR-154-3p, hsa-miR-514b-3p, hsa-miR-4273, hsa-miR-616-3p, hsa-miR-26b-3p, hsa-miR-626, hsa-miR-302d-3p, hsa-miR-3140-3p, hsa-miR-26a-1-3p,
hsa-miR-375-3p, hsa-miR-136-3p, hsa-miR-205-3p, hsa-miR-579-3p, hsa-miR-26a-2-3p, hsa-miR-22-3p, hsa-miR-513c-5p, hsa-miR-744-3p, hsa-miR-129-2-3p, hsa-miR-335-3p, hsa-miR-2115-3p, hsa-miR-544a, hsa-miR-361-3p, hsa-miR-548o-3p, hsa-miR-182-3p

microRNA set: DNAJA1
